pinosylvin
Homo sapiens, Harmonizome dataset CTD Gene-Chemical Interactions

A stilbenol that has formula C14H12O2. (Chemical Entities of Biological Interest Ontology, CHEBI_36011)

Link: http://ctdbase.org/detail.go?type=chem&acc=C049032
Set type: chemical
Association: gene-chemical associations by manual literature curation
Measurement: association by literature curation

Genes (12):
CCNE1, GDF15, TP53, MYC, CCND1, CDK4, SRC, CCNA2, CTNNB1, RB1, PTK2, CDK2
